Organism: Mus musculus
Source: miEAA, miRTarBase mature

microRNAs (7):
mmu-miR-129-5p, mmu-miR-344b-3p, mmu-miR-465a-5p, mmu-miR-465b-5p, mmu-miR-465c-5p, mmu-miR-5101, mmu-miR-544-5p

microRNA set: 4930430F08Rik
